Dickeya parazeae Ech586: curated Gene Ontology annotations
Source: UniProt-GOA
Evidence codes: IPI physical interaction

protein-DNA complex (cellular component, GO:0032993)
- Dd586_0542 (Ferric uptake regulator, Fur family): part of, IPI with RefSeq:NC_014500.1 PMID:12423024

transcription cis-regulatory region binding (molecular function, GO:0000976)
- Dd586_0542: enables, IPI with RefSeq:NC_014500.1 PMID:12423024
